GO term: generation of catalytic spliceosome for first transesterification step
Species: Schizosaccharomyces pombe
Database: Gene Ontology annotations
Description: Formation of a catalytic spliceosome complex ready to perform the first splicing reaction. This occurs by an ATP-dependent conformational change of the pre-catalytic spliceosome.
Identifier: GO:0000349
Synonyms: formation of catalytic spliceosome for first transesterification step
Parent terms: is a protein-RNA complex assembly; part of spliceosomal conformational changes to generate catalytic conformation
Aspect: biological process
Evidence codes: IBA biological aspect of ancestor; IEA electronic annotation; ISO sequence orthology

Genes annotated directly (3):
- cwf3 (protein Cwf3): involved in, IBA
- cdc28 (ATP-dependent RNA helicase Cdc28): involved in, ISO
- cwf16 (splicing factor): involved in, ISO; IEA
